Set: Subparaventricular zone
Species: Mus musculus (genes given as human orthologs)
Database: Harmonizome dataset Allen Brain Atlas Adult Mouse Brain Tissue Gene Expression Profiles
Set type: tissue
Association: gene-tissue associations by differential expression of gene across tissues
Measurement: gene expression by in situ hybridization

High expression (1101):
CHD1, PUSL1, KRT8, VIP, IFNE, AHCY, CFAP77, PTP4A2, DISP3, IL4R, CAMSAP1, SLC29A3, MYD88, SAMSN1, CNGA4, NDUFAF8, RGS11, RMI1, BCL2L14, CCIN, DDX19B, ACVR2B, CFAP45, ZNF558, PPP1R14C,
TIAL1, TMEM229A, SLC5A12, NOTUM, ODAD4, SKA1, SPINK5, CYP21A2, PABPN1, SPINT1, MST1, TMT1A, GCA, ANKMY2, GPR17, PLAUR, MUC15, TMEM9, RFTN1, ATP13A4, NUP88, UMOD, AMHR2, TSPAN10, AGA,
WDR54, POLE3, DIO2, POU2F2, GRTP1, CSN2, SKIDA1, SST, NXPE2, HEATR1, ASL, ADAMTS1, EDA2R, PRKD3, CLNK, SPCS2, ERP44, FCRLA, CEBPA, KANSL1, DNAAF5, TARS1, FGFRL1, CYP2F1, NEU4,
CXCL10, SIGLECL1, MAPK15, EMC10, DOP1A, RS1, IL15RA, USP37, GTF3C2, SPTSSB, KDM5A, EFCAB9, CDH4, VSIR, EDNRA, ARHGAP4, CLCA2, ADGRG1, MARCHF7, KCNQ1, KCNMB1, DNAJC11, LSM12, RYR3, LMBR1,
HMBS, N4BP2L1, GPR101, LONRF3, TCL1A, VKORC1L1, HNF4A, CDC14A, GPR50, TOMM20, COG2, HOOK2, VAX1, RNASE2, CTLA4, ALKBH8, IGFBP1, METAP2, ZNF280D, OPN4, P3H3, TRIM45, SLC17A9, CCDC78, PKD1L1,
PRRC2B, NLRC4, CYP4F22, KIFC2, IL4, LAD1, ARL4A, PER3, KLF4, NTPCR, ARRDC1, VWC2, NAPEPLD, ZNF346, C9orf152, RPL10, WDHD1, GOLGA5, LY96, REG1A, FEZF1, AMY2B, EIF3I, PTBP1, VTI1B,
NGB, MYEF2, FKTN, COXFA4L2, STAG3, RDH10, ERCC3, RBBP6, SSR2, CDK4, WDR11, CEP170, TFCP2, NMUR2, TRAM1L1, CDHR2, TMEM39A, ALDH4A1, EXOSC7, AKR1B10, AATF, BTF3L4, FBXO10, USP11, RSBN1L,
SMCO1, CRYL1, UNC80, TBCK, PGRMC1, CFAP100, ADAMTS12, LZTFL1, MRPS24, PLA2G10, ANGPT1, QRFP, GSX1, RDH14, CDH1, CD38, F8, ALDH16A1, GPLD1, CARMIL3, WSB1, GRHL2, NR5A1, CYP2J2, SUMO3,
DISC1, BAHCC1, CAV3, DYNC2H1, USP24, HSPA13, CMTR1, STARD3NL, CAPSL, CNBD2, GOLT1A, LTF, KATNA1, PPM1M, B4GALT4, SGCG, INTS8, SERPINE1, SP4, NEIL2, TMEM248, CRTC3, MYOCD, BRWD1, CLEC1B,
COQ8B, TOR1A, SET, E2F5, CDH5, RIOK3, CPLANE1, ONECUT1, CATSPER3, GTPBP10, CHRM5, ETFA, KRTCAP2, PCNA, MFSD2A, CAPN10, GPR171, ICA1L, RABL3, FAM229B, ZNF605, CAAP1, DDX39A, CHID1, SAV1,
DCXR, ALPG, TXNIP, BRD3, CHIA, CERS4, ATP13A5, NOL3, CLBA1, GALM, FTCD, ZNF565, MAGEH1, FAM20B, MANSC1, GET1, CASP6, SNAPC3, CTSS, VANGL2, SMIM3, AGPAT5, PGM5, BCL3, PCDH9,
FRAT1, COQ4, KLHL18, GSTP1, CSF1, CLPSL2, DERA, CD300LD, GRM6, NDUFS6, NFRKB, RAB31, DNAI3, TPP2, NDOR1, ESR1, SERPINA7, CAPS2, G6PC1, GNB2, FOXD4, MTHFR, TM2D1, ADAM28, CBX7,
FNDC9, IFT70A, BEX1, FKBP6, HAUS6, FOXB1, COMMD8, ADAD1, YIPF6, CCDC77, PRPF3, SETD5, CCDC180, CUL7, SELL, SOX2, FBP2, NKTR, MFAP2, ARHGAP45, PKD2L2, AQP8, BIRC3, PSEN1, MED8,
NUP205, WDR46, LOC728392, ELF1, FOXC1, RNPC3, CFAP206, ATR, CCDC32, SPATA7, MKLN1, ALDOC, EI24, GPR149, PRKCSH, DONSON, DNAH14, FIS1, UNC45A, ITIH3, TMEFF1, POLDIP3, TMX4, PFN3, ARID3B,
LIMK1, SGPP1, ADGRE5, NUBP2, TMPRSS11A, LCN2, RFX4, SIX3, SLC13A1, TMEM68, KLK12, ISCA1, REC8, JPH2, HAP1, ERO1A, TRA2B, UFSP1, ACOXL, DTYMK, STARD4, AHCTF1, PLD3, SMARCA4, C3orf52,
SDHA, SYNE4, DNAH1, ESYT3, ZDHHC20, KLF15, CYP2C8, FHL1, TMT1B, PCDHA10, HNRNPD, C19orf44, GPR141, ZBTB7C, MRRF, ANGPTL4, SLF1, RETN, MAGEL2, EPX, FZD3, DENND1B, MAGEB16, H2AZ2, OVGP1,
CEP120, TMEM106C, AURKC, SLC43A1, GALR1, ZFP57, TAF1D, SLC68A1, AVP, ATG4A, EFNA2, EIF2S1, RNASE9, BMP10, SND1, RPS6KA4, BCL2L10, FAM193A, GNL3L, TMEM128, DDX39B, HAND1, RNF128, ILF3, GNAS,
CADM1, MEMO1, SPINT2, MAP1S, CRABP1, SULT1C3, LCN6, KISS1R, SCN9A, N4BP1, CLN3, SCTR, DMTF1, IGBP1, QPCTL, GJD4, ZNF462, ARHGAP36, SF3A3, DEPTOR, SMC5, TAS1R2, ZNF691, RAD9B, PRPSAP1,
TBCE, KAZN, MCM3AP, LIMS2, SSMEM1, ZIC4, NR1D1, ACADVL, ARCN1, TEX44, CDX2, ZNF267, ATPAF2, RRP12, CUTC, STK4, NSMCE1, TCEAL7, RAB8B, SRSF2, GMPS, POPDC1, CCN4, MAP3K19, METTL8,
KLHL36, ZMYM3, GEM, GABRP, SGMS1, SLC45A3, COL4A3, ACO1, BBS7, SLC33A1, POLQ, TMEM176B, SSU72, ZCCHC18, TAF1, MACROH2A2, PCDHA11, CHCHD3, SASH3, FBH1, HEXD, CREB1, CASP4, TREM2, CSNK2A1,
TMBIM6, SPRYD7, DNAJB9, CFAP52, RNF215, CLIP2, CD99L2, PIAS4, CST11, ISLR, AVPR1A, CSF3R, KLK3, CAPRIN2, C14orf119, MYCBP2, CNN2, PCDH19, TRIM56, CHMP2A, OR8H1, METTL22, PRMT1, SGCE, TMEM190,
PPP4R1, BTK, EIF2AK4, CALCR, NOVA1, MAFK, SEC61A2, GJB6, UCKL1, SRPK3, KMO, RIPPLY3, TMED4, HESX1, RBBP8, PCSK1, IFNAR1, KIFAP3, HBS1L, COL22A1, AFF4, SSH3, RAMP1, BSCL2, ZMYM5,
BUB3, HPDL, MRGPRX2, SAR1A, CHORDC1, TSLIG2, ETAA1, SLC67A1, BTG3, PLET1, GULP1, CST6, EXOC6, RASSF10, FRMPD2, NONO, ARHGAP27, REPS1, ASTN1, TREM1, SPEF2, MTNAP1, DAAM1, DYNLT4, CTNNA3,
KMT5B, ELF2, PTDSS2, EMC6, CD5L, MYBBP1A, RHBDD2, DLK1, BMP4, GTF2I, FUCA2, CFAP43, SPATA24, ETV4, FSCN2, LBX1, MMP11, GDF9, LGALS8, OXT, FOXL1, IFT172, ASPN, FAIM2, ILK,
TMEM138, RNF139, CD44, LFNG, S100A4, MED7, LYPLAL1, LANCL1, GATC, MYOZ1, IKZF1, ERGIC1, NLRC3, CXCL2, TMEM9B, CD8B, MYO15A, AASDHPPT, PLSCR3, CYB561A3, MS4A8, VASH1, TWIST2, LY6D, SLC5A3,
TERF1, PARP8, IGFBPL1, ARFIP2, HOXB6, SWSAP1, FAM120C, ECI2, TLR6, CCNC, PHKB, FFAR2, CD300C, YY1, TMPRSS6, CRHR2, WDR43, VSIG10L, LRRC45, TCEA2, HSD3B7, WDR86, HAS2, ZNF362, ABCB4,
TEAD2, KMT5C, FIG4, SLF2, PDE6H, MAN2C1, FAM178B, MOGAT2, SLC5A11, TXNL4A, RASSF9, TBXT, ERN1, SLC51A, TNPO1, HAL, UTF1, TOM1, STXBP2, LCMT2, MBL2, JMJD8, ZMYND15, LRIT2, DERL2,
DDOST, TRPA1, ANXA13, THAP4, SEM1, C1GALT1, PLAGL1, BCL2L12, ADISSP, TMEM119, SHISAL2B, TMEM273, ACADS, GNAI2, BLCAP, DALRD3, CNOT10, TARBP2, COMT, P2RY14, ZSWIM1, TMEM175, PLCB3, LARP1, MARCHF8,
CLPP, DDX5, AADAT, UPF3B, RRM1, FBXO11, B3GNT8, RBM4, SDCBP2, RPN1, FMO1, SLC47A1, DNTT, ILDR1, SHROOM4, SSR1, HNRNPH1, FCGR2B, SENP7, PARP9, C1orf54, TNIP3, ANKRD24, MNMIP1, ARHGAP19,
SPTLC3, DDX50, TRAPPC14, NEUROG1, DGKG, DNAJC10, AIMP2, ZNF689, PIK3R4, SYT10, CLK1, PDGFRA, CPSF7, TTLL8, MRGPRX3, PCYOX1, NPR2, PRR23A, EXOSC6, CYP20A1, CFAP54, PAK2, PECR, MTERF3, TSLP,
SLC5A9, NPHP3, RPP21, MED11, ANAPC4, VPS13C, VPS11, AXL, CUL4B, NPDC1, ODF2L, L2HGDH, GPC4, GON4L, CTSK, HDAC6, CELSR3, VEZF1, PLXNA3, SLC35F5, NPL, CDK5, DNHD1, AGBL2, GCLC,
SPATA22, NEMP2, CEP63, PDIK1L, PCSK1N, NPY1R, LY86, CGREF1, BNC1, AADAC, SLC15A2, TMEM81, S100PBP, TMEM186, VPS51, TIPIN, ADH4, TRAF3IP2, LRIG1, MSC, XBP1, RPL11, DICER1, RPS15A, TRO,
AKAP8, WDR55, TRMT2A, HSPB7, EIF3M, SH3YL1, ZKSCAN3, SRD5A1, MTARC1, RNF40, ZBP1, GK2, NAB2, LRRC42, POMC, SUPV3L1, EXOSC2, CMTM7, FOXJ1, NFATC3, TRAPPC5, MYCL, RPL35, ALKBH2, SGSM1,
ZNF598, IL6, CDHR5, DPF2, RXFP3, PLEKHA8, BTLA, TRMT11, RNF144B, ANKRD60, MPPED2, PYGL, GDPD3, C1GALT1C1, TMPO, GPS1, ATOH1, ZNF8, GLG1, UGT2B10, RGS5, BTN2A2, ITGB7, PATL2, DLX1,
LIM2, TMX1, BBS10, GFRA1, RPS25, FOSL2, SLC25A38, ZNF667, SARAF, PCID2, PAK3, SLC37A1, RGS1, C20orf96, EML6, PLAC8L1, NALCN, REC114, RNF25, CCDC82, RAB3B, BLTP1, MRPS31, GJA1, RAB44,
NAA35, MEIG1, ITGA2B, PSMA8, KISS1, NTF4, RANGAP1, ANAPC1, CENPM, SNX22, CCNT2, ZNF202, F2, STRA13, SLC9A3, CSNK1E, MICOS13, CTTNBP2NL, SUGP2, CNIH3, INHA, CD86, C3orf38, SLC27A1, TBC1D23,
VAPB, OR52I2, RPS6KA2, MASP2, ZFYVE16, EMILIN2, SLC45A2, TPMT, ANAPC5, CALR3, DDX18, GUCY2D, OXSR1, RDH16, FMO5, LMAN2L, DEGS2, CFAP418, TRH, DLEC1, FAM13C, FHAD1, CDK20, MBD6, CLDN5,
ALG6, CCL22, RABL2A, GAD2, LHX1, ARG1, C7orf25, HCRT, RAB9A, CNFN, PLA2R1, CNTNAP4, NTRK2, H2BW2, ELOVL2, UBE2K, LYRM2, KCTD18, RPS6KA6, MYCBPAP, GABRQ, MYPN, LRRC46, SERPINA5, ELOF1,
FXYD6, ZC3H14, MEIOC, MAOA, ZSCAN29, RGSL1, DYNC2LI1, KHK, TNRC6B, NOL9, C1D, FOXF1, UBE2Q2, SLMAP, CTSV, CXADR, BPI, MCM7, PHC1, ALOX15, ZC2HC1C, PCDHGA10, DUS3L, TP53, PRMT6,
TSN, SLIT2, NRL, THAP12, DLC1, TAFAZZIN, PPOX, PRPF19, ABCC10, RPS12, MECP2, RCC1, GTF3C5, DPPA4, PNCK, KHDRBS2, TAPT1, PTPRT, TMEM67, DDX56, ZFYVE26, MRGPRD, TMEM238, RP2, ACADSB,
MCOLN3, SLC22A13, EPCAM, FGB, ITK, DNMT1, CREM, ABCD1, OFD1, RHBDD1, GRB10, SRSF9, GTF2H2, SDCCAG8, EIF4E3, RASA4, GAL, PXK, IL7, DPH6, CCL24, BAIAP3, EPHB3, RNF115, DSCC1,
METTL25B, KCNE3, KLHL15, HERC1, CCDC15, WTIP, F2RL3, DCAF10, HEMGN, LY75, MAPKAP1, SERPINA1, TM7SF3, PLIN5, FASTKD4, FSCN3, NEO1, PIPOX, NLRP5, ETNPPL, N4BP2L2, ENDOG, OMP, EMC8, SNRNP70,
ELOVL3, LDB1, OR13A1, EMC3, ISY1-RAB43, HYCC1, LSM14A, SLX9, COLEC11, HSD3B2, PRPF18, DYNC1LI1, NEU1, SPECC1L, PLA1A, YIPF5, MSLN, ERP29, MATN4, BTBD16, ORMDL3, SLC17A8, ISL1, OBSCN, HTR3B,
MRPL32, NCK2, ATXN7L3B, SMC6, IL1RAPL1, AK4, SEC61B, AKR7A2, DGCR2, EMP1, FBXL9P, SLC12A7, ENTPD8, RPL27, PTGER4, MTMR10, EGFR, OPRM1, PPAT, GHDC, MLF1, SLC4A5, KCNE4, PPAN, PSMB4,
NSUN2

Low expression (499):
GPR155, GNB5, GPR152, TNNC1, RRAS, NOL8, COASY, KRTAP15-1, POP7, BRPF1, PSCA, ADRA1D, IFT20, SLC36A3, NLN, GAPDHS, FLVCR1, CFAP70, ACBD7, HOXA6, S1PR2, FITM2, CCNI, YIPF1, XAF1,
TUSC1, IPO11, CCDC102A, CSGALNACT1, ANKRD40, SEC14L3, RIOX1, CDC42BPB, SLC26A4, HFE, ZNF787, LTB, CACNB4, LHPP, NPEPL1, ZIK1, CYP2S1, IL4I1, NUMB, TBC1D31, MAP1LC3A, RANBP17, CATSPER2, TCEAL5, RAB23,
KHDC4, ACTR6, NABP1, CAPN1, COL4A6, ZAR1, COQ8A, MIEF1, ARB2A, CRB2, PSRC1, PRM3, SYPL2, NUDT19, TRNAU1AP, BAG5, ATP5MJ, RRP1B, ZNF322, DHX38, VTI1A, SLC29A4, EIF5B, CXCR6, LOC101928220,
SMG8, ZBTB10, TTC9, SLC7A2, ORC1, OGDHL, GPATCH8, RNF126, TRIM23, TNFSF12, PEX26, KIF17, ELOA, MECOM, PAQR9, GALNT9, NSMF, LRP12, TSEN54, RECQL, BDP1, CTR9, TUFM, EN1, KHDRBS3,
POLR2J, HECTD1, SLC41A1, ARPP19, YTHDF1, UBAP1, ABO, U2SURP, PMM1, LARP6, TNKS, BMS1, RTF2, SYTL2, CACNG3, AK3, FLT4, ACVR1, CIPC, KCNN3, KCTD15, MCM5, LGI2, SHB, FIZ1,
ASAP1, CPLX3, SF3B5, RAMAC, VGLL3, UBXN2B, ITGA7, CASZ1, MED26, NCKAP1, CCDC174, NLRP6, SVIP, IFNGR2, PI15, EDEM3, SLC13A4, OTOP2, DUSP28, FBXO41, SLC2A8, CCDC42, BTBD10, SEC23IP, CDH19,
ACOX2, MAP7D1, USPL1, MRE11, UBE2D1, ARMC6, RGS7BP, DIRAS2, ATXN7L3, ZBTB41, ARHGEF19, ATG4C, PGAP6, TMEM151B, SFMBT2, PORCN, PNLIPRP1, ADAMTS17, EIF4E, B4GALNT3, TG, MANEA, GPD1, FUT9, PRSS36,
MLXIP, TBCCD1, LILRB4, ZNF592, SGMS2, CCR3, CLMN, PXMP2, CKM, ARL9, DAZAP2, RBKS, CCR1, MYPOP, TEP1, PARD6A, RASSF5, KCNAB3, PIGA, INSC, SLC25A37, TMEM69, SLCO5A1, RABEP1, KLC3,
ADARB1, EIF5A2, PRKDC, AQP11, POLR1B, ARHGAP10, PINX1, FUT1, ZSCAN12, TMED7, ITGA5, TRIM47, FAM163A, SLC10A3, SLC7A8, IKBKG, USP49, MRPS33, CLMB, KLK14, C1QTNF12, ARHGEF28, FBXO27, IMPA1, KCNA3,
ZC3HAV1, LMNTD2, DRD3, KRT71, KATNIP, TIMM21, UEVLD, FBXW9, GANC, S1PR4, TMEM139, ZNF18, G0S2, LATS2, CCDC43, SERPINI1, BNC2, TIAM2, PGS1, MAPK13, PKD1L3, ANTXR1, PSMD13, KCNC3, TTC23,
ITPKC, PCDHB8, CDCP1, KHDRBS1, CLMP, IL27, TFIP11, SEC14L4, TADA3, SPAG9, TDRP, FNDC4, TGS1, SYNDIG1L, TCF19, POLR1F, BUD13, PEBP1, PRSS35, GPR150, PPP3CC, COLGALT2, HOXC10, NR6A1, ERCC6L2,
MAP1A, ANKRD33B, EID2, BIRC7, WTAP, ANKZF1, ADRA2C, SHLD2, PIP4K2A, MICU1, WDFY2, CLIP1, SAP30L, DOK4, TAOK3, PRKAA1, OR5I1, HECW2, DBH, GRIN1, HNRNPH2, MYO5C, SPIRE2, TEPSIN, DNM3,
OSBP, CLEC4D, MAB21L3, PLCH1, TDO2, TTBK2, BMP5, SCN4B, SYTL1, JSRP1, ZFAT, EBAG9, CDS1, PRR16, WSB2, MON1A, PIK3C2A, ISM1, SERTAD2, TGFBR3, TNKS2, GPR34, INSR, ARAP3, UBXN1,
PIH1D1, UBE2B, CHST14, RPS19BP1, ALG10, ZBTB43, FAAP20, GRINA, COPS9, LAMTOR4, CDYL, ANAPC11, FKBP8, ZNF212, IL12B, C8orf74, ROR1, SLC24A4, ZDHHC3, ERI2, DDX1, PLEKHD1, KRT16, RB1CC1, WDR70,
FBXW7, ZWILCH, DIXDC1, HOXB9, IL11RA, POFUT1, EEF1AKMT1, BRAT1, MITD1, RAB40B, ULK4, RAPGEF2, ZFTRAF1, ZFYVE9, NMUR1, KIF27, ZNF668, DHPS, GPR21, ARSA, CLTRN, MPC1, LYST, MYO18A, HECA,
SMYD3, KCNA6, UBE2Q1, RNF220, RHOA, DIAPH1, MRPL49, TEX46, RARB, IPPK, WNK2, ENTPD7, HDAC9, NDUFAF5, ACKR5, SGF29, DHX29, RNF157, MARK2, HEXA, ATP6V1G3, YIF1B, OR6A2, THEM6, LARP7,
PRRG1, UBXN7, NREP, XPOT, POLR3GL, GSG1L, PRKD2, PSMD7, CORO1B, TTC39B, TK1, DLX4, ZZZ3, CTBS, EXOC2, PRP4K, PIN1, STAB2, THNSL1, BRI3, PTCD3, COL14A1, WRN, C6orf163, BFSP2,
DMAC1, PCDHB3, BUD23, TOB2, MFSD8, PTCHD4, ASXL1, PTPRE, KCNG4, SP1, PRDM2, GMPR2, VAX2, UBALD2, ABRA, AIFM2, PWWP3B, PAK5, ATP5MF-PTCD1, BORCS8, TEDC1, PPP2R2D, C2orf68, XTBD1, MICOS10,
SLC12A5, SEL1L, ZYX, MS4A1, ADAM18, GPBAR1, PARP1, NXPE3, PEAK1, BMP1, CDV3, KCNA1, EXPH5, HSPB2, MFAP4, MUTYH, STRBP, NDC80, ATG16L1, ABHD6, TP53INP2, DHX37, TRADD, FMO3, DAPK3,
XKR5, HELZ, STEAP1, ST3GAL2, SIN3A, MAGI3, RPS6KA3, CASC3, TBC1D22A, ADGRF3, SCN1B, SMAD6, RUVBL1, TFAP2E, ZNF174, R3HCC1L, DMGDH, PTGES, SOAT1, MEX3D, S100A5, SRARP, SLC45A4, EPHX4
